Organism: Homo sapiens
Source: SynGO

Annotated genes (18):
- HOMER1 (homer scaffold protein 1): PMID 11418862 (cultneuron, patchclamp, ip, overexpression)
- DLGAP2 (DLG associated protein 2): PMID 25071926 (intacttissue, em, wffluo, patchclamp, generic, knockout)
- NETO2 (neuropilin and tolloid like 2): PMID 26720915 (intacttissue, patchclamp, overexpression)
- SHISA6 (shisa family member 6): PMID 26931375 (intacttissue, nonneuron, patchclamp, knockout, overexpression)
- SHISA7 (shisa family member 7): PMID 29199957 (intacttissue, nonneuron, patchclamp, field, ip, knockout, overexpression)
- SHISA9 (shisa family member 9): PMID 20185686 (intacttissue, nonneuron, patchclamp, ip, knockout, overexpression)
- AKAP9 (A-kinase anchoring protein 9): PMID 10390370 (nonneuron, patchclamp, overexpression)
- CACNG5 (calcium voltage-gated channel auxiliary subunit gamma 5): PMID 18817736 (intacttissue, cultneuron, nonneuron, generic, ip, overexpression)
- NRXN2 (neurexin 2): PMID 25745399 (intacttissue, em, patchclamp, knockout)
- CNIH2 (cornichon family AMPA receptor auxiliary protein 2): PMID 24853943 (intacttissue, patchclamp, rnai)
- NPTX1 (neuronal pentraxin 1): PMID 27986928 (nonneuron, confocal, wffluo, patchclamp, ip, overexpression)
- NPTXR (neuronal pentraxin receptor): PMID 27986928 (cultneuron, nonneuron, generic, ip, overexpression)
- NETO1 (neuropilin and tolloid like 1): PMID 26720915 (intacttissue, patchclamp, overexpression)
- SRC (SRC proto-oncogene, non-receptor tyrosine kinase): PMID 9005855 (intacttissue, cultneuron, patchclamp, generic, ip, antagonist)
- HOMER3 (homer scaffold protein 3): PMID 11418862 (cultneuron, patchclamp, rnai)
- NPTX2 (neuronal pentraxin 2): PMID 27986928 (nonneuron, confocal, wffluo, patchclamp, ip, overexpression)
- CACNG4 (calcium voltage-gated channel auxiliary subunit gamma 4): PMID 17880893 (cultneuron, patchclamp, knockout, overexpression)
- BEGAIN (brain enriched guanylate kinase associated): PMID 27785460 (intacttissue, patchclamp, ip, y2h, knockout)

Synaptic term: regulation of postsynaptic neurotransmitter receptor activity
GO term: GO:0098962
